GO0017053 transcriptional repressor complex
Homo sapiens, miEAA, miRWalk GO mature

microRNAs (100):
- hsa-let-7a-5p
- hsa-let-7b-5p
- hsa-let-7e-5p
- hsa-let-7g-5p
- hsa-miR-1-3p
- hsa-miR-100-5p
- hsa-miR-101-3p
- hsa-miR-103a-3p
- hsa-miR-106b-5p
- hsa-miR-10a-5p
- hsa-miR-10b-5p
- hsa-miR-122-5p
- hsa-miR-124-3p
- hsa-miR-125b-5p
- hsa-miR-1260b
- hsa-miR-128-3p
- hsa-miR-1301-3p
- hsa-miR-130b-5p
- hsa-miR-133a-3p
- hsa-miR-133b
- hsa-miR-137-3p
- hsa-miR-140-5p
- hsa-miR-141-3p
- hsa-miR-148a-3p
- hsa-miR-148b-3p
- hsa-miR-149-5p
- hsa-miR-151a-5p
- hsa-miR-155-5p
- hsa-miR-15a-5p
- hsa-miR-15b-5p
- hsa-miR-16-5p
- hsa-miR-17-5p
- hsa-miR-181a-5p
- hsa-miR-181b-5p
- hsa-miR-181c-5p
- hsa-miR-181d-5p
- hsa-miR-182-5p
- hsa-miR-186-5p
- hsa-miR-18a-3p
- hsa-miR-192-5p
- hsa-miR-193b-3p
- hsa-miR-195-5p
- hsa-miR-196a-5p
- hsa-miR-197-3p
- hsa-miR-204-5p
- hsa-miR-20a-5p
- hsa-miR-21-5p
- hsa-miR-2110
- hsa-miR-215-5p
- hsa-miR-22-3p
- hsa-miR-221-3p
- hsa-miR-223-3p
- hsa-miR-23b-5p
- hsa-miR-24-3p
- hsa-miR-25-3p
- hsa-miR-26a-5p
- hsa-miR-26b-5p
- hsa-miR-27a-3p
- hsa-miR-29b-3p
- hsa-miR-29c-3p
- hsa-miR-30a-5p
- hsa-miR-30c-5p
- hsa-miR-30e-5p
- hsa-miR-31-5p
- hsa-miR-320a-3p
- hsa-miR-320b
- hsa-miR-324-5p
- hsa-miR-328-3p
- hsa-miR-331-3p
- hsa-miR-335-5p
- hsa-miR-339-5p
- hsa-miR-340-5p
- hsa-miR-342-3p
- hsa-miR-346
- hsa-miR-34a-5p
- hsa-miR-365a-3p
- hsa-miR-373-3p
- hsa-miR-375-3p
- hsa-miR-378a-5p
- hsa-miR-421
- hsa-miR-423-3p
- hsa-miR-454-3p
- hsa-miR-455-3p
- hsa-miR-484
- hsa-miR-590-3p
- hsa-miR-615-3p
- hsa-miR-652-3p
- hsa-miR-744-5p
- hsa-miR-769-5p
- hsa-miR-877-3p
- hsa-miR-9-3p
- hsa-miR-9-5p
- hsa-miR-92a-3p
- hsa-miR-92b-3p
- hsa-miR-93-3p
- hsa-miR-93-5p
- hsa-miR-940
- hsa-miR-96-5p
- hsa-miR-98-5p
- hsa-miR-99a-5p
